Gene group: UNC13 homologs (UNC13)
Species: Homo sapiens
Database: HGNC gene groups
Identifier: HGNC group 836
Parent terms: subgroup of C2 domain containing

Members (5):
- UNC13C (unc-13 homolog C)
- UNC13A (unc-13 homolog A)
- BAIAP3 (BAI1 associated protein 3)
- UNC13D (unc-13 homolog D)
- UNC13B (unc-13 homolog B)
